# PMC8363470-mmc4.xlsx-Strategy 3-KD CoV-2- Vs CTL AR

Organism: Homo sapiens
Source: Enrichr library Rummagene transcription factors
Set type: gene sets mined from supplementary tables of open-access papers
Resource: https://rummagene.com/

Genes (440):
ABCA1, ADAP2, ADM, AGFG1, AHNAK, AHR, ANAPC16, ANGPTL4, ANKDD1A, ANKLE2, ANKRD28, ANKRD44, ANPEP, AP1S2, APBB1IP, APRT, AQP9, ARF6, ARL4C, ARPC5, ARRDC3, ASPH, ATM, ATP13A3, ATP2B1,
ATP5F1E, ATP5F1EP2, ATP5ME, ATP5MK, ATP6V0E1, ATP6V1F, ATRX, BACH1, BCL2A1, BCL6, BHLHE40, BIN1, BIN2, BNIP3, BNIP3L, BPTF, BST2, BTG1, BZW1, C1QA, CALM2, CANX, CARD19, CASP1, CAT,
CBX6, CCDC71L, CCL18, CCL3, CCL3L1, CCL3L3, CD300E, CD302, CD36, CD63, CD82, CD84, CD86, CDC42SE2, CEBPB, CHD2, CIITA, CIRBP, CLEC12A, CLEC7A, CLU, CNBP, COMT, CPEB4, CPPED1,
CRIP1, CSF1R, CSNK1A1, CTSD, CTSL, CTSS, CTSV, CXCL1, CXCL16, CXCL2, CXCL3, CXXC5, CYBB, CYP1B1, CYTIP, DDIT4, DDX17, DDX46, DECR1, DENND3, DHRS3, DMXL2, DOCK2, DOCK8, DPYD,
DPYSL2, DSE, DUSP6, DYNLL1, EEA1, EMD, EMP1, EMP3, ENO1, EREG, ERO1A, FABP5, FABP5P3, FAM107B, FAM111A, FAM133A, FAM133B, FAM20A, FAM20C, FAM91A1, FBP1, FCER1A, FGD2, FGL2, FGR,
FLI1, FNIP1, FOSL2, FTH1, FTL, FYB1, G0S2, GAB2, GAB4, GABARAPL1, GABARAPL2, GABARAPL3, GAPDH, GAPT, GCA, GDI2, GGA1, GIMAP1, GIMAP4, GIMAP7, GK5, GLIPR1, GLUL, GNA15, GPAT3,
GPI, GPR183, GPRIN3, GSTO1, GSTP1, H2AJ, H4C1, H4C11, H4C12, H4C13, H4C14, H4C15, H4C16, H4C2, H4C3, H4C4, H4C5, H4C6, H4C8, H4C9, HCK, HCLS1, HERPUD1, HIF1A, HILPDA,
HK2, HLA-DQA1, HLA-DQA2, HMGA1, HMGN3, HMOX1, HSP90AB1, HSP90AB3P, HSP90B1, HSP90B2P, HSPA1A, HSPA8, HVCN1, ICAM1, IDS, IFI44L, IFNAR2, IFNGR2, IGSF6, IL10RA, IL17RA, IL1RN, INSIG1, IQGAP2, IRAK1,
IRAK3, IRF7, IRS2, ISG15, ITGA4, ITGAX, JAML, JARID2, JUN, JUND, KCTD12, KDM3A, KDM5B, KDM7A, KLF2, KLF3, KLF6, KMT2E, LAP3, LBR, LCOR, LDHA, LGALS2, LGALS3, LHFPL2,
LILRA1, LILRA2, LILRA3, LILRA4, LILRA6, LILRB1, LILRB2, LILRB5, LMNA, LRRK2, LST1, LUC7L3, LYST, MACROH2A1, MAFB, MAP3K2, MAP3K8, MARCKS, MARCKSL1, MBNL1, MEF2C, MEGF9, METRNL, MIS18BP1, MNDA,
MPEG1, MPHOSPH8, MPP1, MS4A6A, MS4A6E, MS4A7, MT-ND3, MT-ND4L, MTSS1, MX1, MX2, MXD1, MXI1, MYCBP2, MYH9, MYL12A, MYL12B, NAA50, NAAA, NABP1, NAGK, NAIP, NAMPT, NARS1, NCF2,
NDRG1, NDUFA3, NDUFB1, NDUFS6, NEDD8, NFAT5, NIBAN2, NIN, NINJ1, NLRP3, NR4A2, NRIP1, NUP58, OAS1, OAZ1, OSTF1, P2RY13, PAK1, PAK2, PDK1, PDLIM7, PFKFB3, PGAM1, PGAM4, PGPEP1,
PHC2, PLD4, PLEK, PLIN2, PLXNC1, POU2F2, PRELID1, PRKCB, PRNP, PSMB8, PSMB9, PSME2, PTPN6, PTPRF, PYCARD, PYHIN1, QSOX1, RAB10, RAB11FIP1, RAB8B, RABGAP1L, RALGDS, RAP2B, RAPGEF1, RASSF4,
RBP7, RBPJ, RCSD1, REL, RFLNB, RGCC, RICTOR, RIOK3, RIPOR2, RLF, RNASE6, RNF145, RNF213, RPL21, RPL31, RPL37, RPL37A, RPL37AP8, RPS10, RPS21, RPS27, RPS28, RPS29, RPS4X, RSRP1,
S100A10, S100A8, SAMHD1, SAT1, SCIMP, SDC2, SELENOH, SELPLG, SH3BGRL3, SIRPA, SKAP2, SLA, SLC11A1, SLC24A4, SLC25A37, SLC2A14, SLC2A3, SLC31A2, SLC43A2, SMAD3, SMAP2, SMIM14, SMOX, SNX10, SNX18,
SP110, SPAG9, SPI1, SPN, SQLE, SRA1, SRGN, ST8SIA4, STAT2, STK38, STX7, SWAP70, SYNJ2, TAB2, TALDO1, TAOK1, TBCA, TBXAS1, TENT5A, TFEC, THBD, TIMP1, TIPARP, TLE3, TLE4,
TLN1, TLNRD1, TLR2, TMEM154, TMPO, TNFRSF1B, TNFSF10, TNFSF13B, TNRC6B, TPD52L2, TPI1, TRABD, TRAF3IP3, TREM1, TRIM44, TUBB6, UBC, UBL5, UCP2, UPP1, UTRN, VEGFA, VIM, VOPP1, VPS13C,
VPS35, VPS36, WDR26, XAF1, YIPF4, YWHAB, ZBTB20, ZBTB43, ZEB2, ZFP36L1, ZFP36L2, ZNF292, ZNF385A, ZNF395, ZYX

Study: PMC8363470
